Organism: Danio rerio
Source: Gene Ontology annotations
Aspect: biological process
Evidence codes: IBA biological aspect of ancestor; IEA electronic annotation; ISS sequence or structural similarity

Genes annotated directly (3):
- fat4 (FAT atypical cadherin 4): involved in, IEA
- nectin1a (nectin cell adhesion molecule 1a): involved in, ISS
- nectin1b (nectin cell adhesion molecule 1b): involved in, ISS; IBA

Genes annotated directly: involved in, IBA (14):
si:ch211-214p13.3, scarf1, nectin3b, nectin4b, amigo1, ccdc141, si:ch211-222f23.6, si:ch211-264f5.6, obsl1b, si:ch211-149e23.4, negr1, si:dkeyp-97a10.3, vcam1a, sele

GO term: heterophilic cell-cell adhesion
The attachment of an adhesion molecule in one cell to a nonidentical adhesion molecule in an adjacent cell.
Identifier: GO:0007157
Parent terms: is a cell-cell adhesion
